separation anxiety disorder
Homo sapiens, Harmonizome dataset DISEASES Text-mining Gene-Disease Association Evidence Scores

An anxiety disorder that involves the feeling of excessive and inappropriate levels of anxiety over being separated from a person to whom the individual has a strong emotional attachment or place. (Human Disease Ontology, DOID_10685)

Set type: disease
Association: gene-disease associations from automated text-mining of biomedical literature
Measurement: association by text-mining

Genes (12):
ADAD2, NBPF8, GTF2I, TSPO, PHGDH, NBPF10, DRD4, CORT, BPI, SLC6A3, HLA-A, PRL
